DisGeNET Gene-Phenotype Associations
Organism: Homo sapiens
Source: Harmonizome
Gene-phenotype associations sourced from curated repositories, GWAS catalogues, animal models and the scientific literature

Emergence Delirium: ARSA, BCHE
Pulmonary Lymphangiectasia: ADAMTS3, CCBE1, FAT4, SOX18
  Abnormal dilatation of the pulmonary lymphatic vessels. Lymphatic fluid in the lung is derived from normal leakage of fluid out of the blood capillaries in the lung. In pulmonary lymphangiectasia, the pulmonary lymphatics are not properly connected and become dilated with fluid. (Human Phenotype Ontology, HP_0006521)
Prodromal Period: APOE, IFNG, TNF
Intercrural Pterygium: CHRNG, IRF6
  A pterygium (or pterygia) in the intercrural (groin) region. (Human Phenotype Ontology, HP_0009757)
Popliteal Pterygium: BHLHA9, CHRNG, GPC6, IRF6, MYH3, RIPK4
  A pterygium (or pterygia) occuring in the popliteal region (the back of the knee). (Human Phenotype Ontology, HP_0009756)
Lumbar Kyphoscoliosis: COL2A1
Pulmonary Opacity: SFTPB
Lumbar Kyphosis: RPS6KA3
  Over curvature of the lumbar region. (Human Phenotype Ontology, HP_0008454)
Ureteral Hypoplasia: KIF14
Renal Carcinoma: BAP1, FH
  A kidney cancer that derives_from the lining of the proximal convoluted tubule (the very small tubes in the kidney that filter the blood and remove waste products). (Human Disease Ontology, DOID_4451)
Alpha-Aminoadipic Aciduria: DHTKD1
Exhibitionism: FLNB, NXF1, SEC14L2, USO1
Axial Muscle Stiffness: MAPT
Cartilage Destruction: COL2A1, HGD
Globus Hystericus: CPAP, PSG5, SLC6A4
Infantile Colic: FOXP3, TLR2, TLR4
Allergy Chronic: DOCK8
Osteoarthritis: MATN3
  A progressive, degenerative joint disease, the most common form of arthritis, especially in older persons. The disease is thought to result not from the aging process but from biochemical changes and biomechanical stresses affecting articular cartilage. In the foreign literature it is often called osteoarthrosis deformans. (Experimental Factor Ontology, EFO_0002506)
Sunken Cheeks: LRP1, NGLY1, TUBB4A
  Lack or loss of the soft tissues between the zygomata and mandible. (Human Phenotype Ontology, HP_0009938)
Whistling Appearance: MYH3
  An abnormality of facial morphology characterized by a small mouth opening and constant contraction of the lips as if the patient were whistling. (Human Phenotype Ontology, HP_0000346)
Laryngotracheal Stenosis: FLNB, SLC26A2, SMAD4
Abdominal Colic: ALAD, PPOX
Cicatricial Stenosis: MAGI1
4-Hydroxyphenylpyruvic Aciduria: HPD, TAT
  Increased concentration of pyruvic acid in the urine. (Human Phenotype Ontology, HP_0003161)
Neuromuscular Manifestations: SETX, SNAP25, TPI1
Rheumatoid Purpura: C3, PLAU
Abdominal Cramps: DYM
3-Methylglutaric Aciduria: DNAJC19, HMGCL, SERAC1
Renal Colic: ABCC6, CRP, GPT, LCN2, NOS3
Ethylmalonic Aciduria: ACADS, ETFA, ETFB, ETFDH, ETHE1, POLG
  An increased concentration of ethylmalonic acid in the urine. (Human Phenotype Ontology, HP_0003219)
